ZNF525 (zinc finger protein 525)
Homo sapiens, ChEA3, GTEx co-expression library

Content: the 300 genes whose expression follows the factor's most closely across GTEx samples

Co-expressed genes (300):
EDRF1, CEP152, KNTC1, IQCB1, MSH5, TASOR, MBD1, ZNF318, CNOT1, POLG2, SNRNP200, TDP1, ZNF85, PABPC1, FANCD2, RFWD3, ATXN2L, CNTRL, TPR, ZNF736, CEP57, GMPS, ADNP, EHMT1, ARID2,
ZNF207, KHSRP, EZH2, CDK12, EDRF1-AS1, RBBP4, BRD2, HAUS5, GEMIN4, TRIM28, BAZ2A, CSNK1G1, MGA, PRRC2C, SUPT16H, MBTD1, SINHCAF, SRRT, GINS1, FBXO43, SUV39H2, XPO5, ZBTB32, TRIM66, ZNF567,
RBBP6, ZSCAN12, DBF4, USP1, RPL7A, TOPBP1, ZNF433, SASS6, GTF3C2-AS1, ZNF829, ANKLE2, CEP72, ZNF766, FANCI, ZNF782, CTAGE7P, NUP62, LIG1, USP42, PROSER3, MSH6, NUP205, CNOT9, TRRAP, PPP4R3A,
SYMPK, KIF15, PLK4, CCDC138, WDR33, TMPO-AS1, ZNF292, G2E3, XKR6, ZNF709, SUZ12, CNOT10, CEP192, MKS1, SETDB2, SMG7, CYP2R1, RORA-AS1, ILF3, TBP, LINC02579, CDCA3, TYSND1, MMS22L, BRIP1,
TBC1D32, CAPRIN1, UBR5, INTS6, POLR1HASP, ZFC3H1, ZNF607, ZMYM2, TCF3, WDR90, BUB1B, PMS1, STT3B, ZNF563, CTDSPL2, EWSR1, SMC3, CAD, MAP3K14-AS1, CMTR1, MTF2, ALMS1, ZNF609, MIS18A, HELLS,
KDM1A, SMC6, EP400, ORC2, FIRRM, ACTL6A, NUP160, UBXN7, RNF168, DIS3, CEP164, NPM1, DDX55, CEP76, ST7L, CEP162, HMGN1, RALGPS2, HNRNPU, KIAA0586, SPAG5, DDX39A, NUP155, KIF2C, S100PBP,
ANKMY1, ZNF345, DOT1L, SF3B2, ATAD5, CCNB2, SENP1, BUB1, CEP135, NUF2, CENPC, FANCM, USP37, NUP35, UTP18, CEP295, POC5, NUP188, NONO, CDC25A, MDC1, TTK, BIRC6, SF1, PRPF40A,
SUDS3, DNAH14, CDCA5, CENPU, CDC25C, HNRNPL, SECISBP2, DTL, TMEM277P, GIGYF2, ACIN1, MEX3C, PCID2, ANKHD1, SETDB1, CRAMP1, SPATA3-AS1, TFAM, ZNF730, KRI1, CEP43, LEKR1, UBAP2L, SMARCC1, RAD17,
NEK2, UPF1, BEND4, HPS4, ITPRIPL1, HNRNPH1, BRD1, ZNF20, TTC7A, EME1, PDCD11, SZT2, ANAPC2, SF3A2, KDM5A, ZNF646, BTAF1, HOOK1, HNRNPD, FBRS, CSNK2A2, NEMP1, METTL14, PRPF8, NAT10,
ZCCHC7, CAND1, CDC45, SEC22A, ZC3H14, LIG3, PHF8, PTTG1, GPBP1L1, SYCE2, KNL1, HNRNPA3, ZNF257, DAZAP1, DNMT1, ISG20L2, TEX9, SART3, PAQR7, TMF1, ZNF43, RSPRY1, AGAP5, SPATS2, CTAGE9,
SMPD2, ATRIP, U2AF2, EED, EDC3, GPRC5D-AS1, CDCA2, TEX10, CDK13, CCDC150, DALRD3, TH2LCRR, KDM2A, AGBL3, PMFBP1, NCAPH, LINC00174, SF3A1, SUPT20H, TTC12, QRICH1, SETX, DSCR9, SPDYE1, FANCA,
TSSK4, ARFGEF1, FAM76B, AQR, CTAGE1, ZNF202, RPS6, RNF138, HERC5, PRMT5-AS1, SCAND3, CHTF18, ZKSCAN4, SFPQ, ZCCHC8, CNTROB, ERGIC3, GTF2E2, GTF2F1, ZNF165, CCDC183, HNRNPUL1, CDAN1, VASH2, GGA1
